PD182249
Homo sapiens, Probes & Drugs

Targets (4):
- CA2 (carbonic anhydrase 2): biochemical pActivity 7.03
- CA9 (carbonic anhydrase 9): biochemical pActivity 8.24
- CA12 (carbonic anhydrase 12): biochemical pActivity 8.24
- CA1 (carbonic anhydrase 1): biochemical pActivity 5.13
